Phenotype: Excessive salivation
Species: Homo sapiens
Database: Human Phenotype Ontology gene annotations
Description: Excessive production of saliva.
Identifier: HP:0003781
Synonyms: Excessive production of saliva; Hypersalivation; Mouth watering; Oversalivation; Ptyalism; Watery mouth
Parent terms: is a Abnormality of salivation

Genes with this phenotype in their diseases (14):
- GCH1 (GTP cyclohydrolase 1): GTP cyclohydrolase I deficiency with hyperphenylalaninemia (OMIM:233910)
- IKZF1 (IKAROS family zinc finger 1): Stevens-Johnson syndrome (ORPHA:36426, frequent)
- SLC12A5 (solute carrier family 12 member 5): developmental and epileptic encephalopathy, 34 (OMIM:616645)
- ALDH3A2 (aldehyde dehydrogenase 3 family member A2): Sjögren-Larsson syndrome (ORPHA:816, very rare)
- FOXG1 (forkhead box G1): FOXG1 syndrome due to 14q12 microdeletion (ORPHA:261144, frequent)
- TSPOAP1 (TSPO associated protein 1): Autosomal recessive dopa-responsive dystonia (ORPHA:101150, frequent)
- KIF7 (kinesin family member 7): acrocallosal syndrome (OMIM:200990, 1/59)
- MECP2 (methyl-CpG binding protein 2): X-linked intellectual disability-psychosis-macroorchidism syndrome (OMIM:300055)
- HLA-B (major histocompatibility complex, class I, B): Stevens-Johnson syndrome (ORPHA:36426, frequent)
- PTS (6-pyruvoyltetrahydropterin synthase): BH4-deficient hyperphenylalaninemia A (OMIM:261640); 6-pyruvoyl-tetrahydropterin synthase deficiency (ORPHA:13, occasional)
- QDPR (quinoid dihydropteridine reductase): dihydropteridine reductase deficiency (OMIM:261630)
- ATP7B (ATPase copper transporting beta): Wilson disease (ORPHA:905, occasional)
- TH (tyrosine hydroxylase): Autosomal recessive dopa-responsive dystonia (ORPHA:101150, frequent)
- VAC14 (VAC14 component of PIKFYVE complex): striatonigral degeneration, childhood-onset (OMIM:617054, 1/2)
